Set: Von Hippel-Lindau syndrome
Species: Homo sapiens
Database: Enrichr library Rare Diseases GeneRIF Gene Lists
Set type: genes associated with a disease
Resource: https://www.ncbi.nlm.nih.gov/gene/about-generif

Genes (170):
CAV1, MGMT, THPO, SLC18A1, HIF3A, MIR145, EPOR, TMEM127, MAD2L1, ANGPT4, SLC31A2, ECE1, DLEU2, PTTG1, APOE, RNF139, BSG, HSPA5, RARB, FHIT, CLU, ZNF350, FBP1, EGFR, MIR214,
INHA, VEGFA, PTHLH, MAPK1, MAPK3, EP300, PSMC3, VCP, POLR2A, JADE1, ARNT, MIR92A1, NFKBIA, BRK1, PAX8, TP53, CD247, MYBL2, CCND1, SDHAF2, ABCB1, DBR1, RASSF1, IGF1R, HIF1AN,
AMACR, SDHC, APC, CDH1, PBRM1, ANGPT1, ATP1B1, LMNA, VHL, E2F1, MIR210, PTH1R, PTEN, SKP2, SERPINA1, HDAC1, CDC73, ELOC, CPT2, LIMD1, MET, PKD1, BHLHA15, CXCR4, SRC,
IGF2BP3, ATRX, SLC18A2, USP9X, APOH, MMP2, TFE3, ELAVL1, MYD88, SDHB, ADAM17, SETD2, MDM2, MAPK7, BCL2L11, CDK4, SLC6A2, CD177, HNRNPD, CERKL, FH, SENP1, MIB1, MMP3, RWDD3,
PLIN2, PFN1, MALAT1, DICER1, PAX2, NR4A1, AR, HIF1A, ANGPT2, EGLN1, CSNK2A1, EPO, SLC49A4, DAXX, MIR200A, MTHFR, PLAGL1, MAPK14, SERPINB5, CASP8, ZNF154, BAP1, GCGR, MIF, EPAS1,
IDH2, VTN, EGLN2, IDH1, IGFBP3, CDKN2C, CHGB, TBXT, TGFB1, BHLHE41, IKBKG, NFKB1, POMC, MMP14, CDKN2A, CEACAM1, RET, HDAC2, COL1A1, MXRA5, PTPRZ1, RASSF6, CDKN1B, NF1, HAMP,
MYC, EGLN3, UCHL1, KLF8, KLF2, UBE2S, MEN1, AURKA, LARP4, ELOB, MTOR, LDHA, SLC16A1, CA9, MMP1, EZH1, CHGA, KRT7, PTPN1, SDHD
